Organism: Homo sapiens
Source: Orphanet rare diseases and associated genes

Associated genes (1):
- SLC35A3 (solute carrier family 35 member A3): disease-causing germline mutation(s), PMID:24031089

Disease: Autism spectrum disorder-epilepsy-arthrogryposis syndrome
A form of congenital disorders of N-linked glycosylation characterized by distal arthrogryposis (mild flexion contractures of the fingers, deviation of the distal phalanges, swan-neck deformity), retromicrognathia, general muscle hypotonia, delayed psychomotor development, autism spectrum disorder (speech delay, abnormal use of speech, difficulties in initiating, understanding and maintaining social interaction, limited non-verbal communication and repetitive behavior), seizures, microcephaly and mild to moderate intellectual disability that becomes apparent with age.
Identifier: ORPHA:370943
Parent terms: is a Congenital disorder of glycosylation with developmental anomaly; is a Distal arthrogryposis; is a Disorder of protein N-glycosylation; is a Congenital disorder of glycosylation with epilepsy as a major feature; is a Rare disease with autism; is a Rare syndromic intellectual disability without multiple congenital anomalies/dysmorphic syndrome
